Organism: Drosophila melanogaster
Source: FlyEnrichr library GO Biological Process GeneRIF
Set type: genes linked to the term through PubMed papers that mention both

Genes (21):
CycA Eb1 emb hpo Kank Kap-alpha3 msk N nopo Ntf-2r Nup98-96 PolH pros Prosalpha4T1 Rcc1 schlank Su(fu) tim Tis11 tor yki

Gene list: regulation of nucleocytoplasmic transport (GO:0046822)
